# epithelial cell differentiation

Organism: Rattus norvegicus
Source: Gene Ontology annotations
Aspect: biological process
Further genes annotated only to more specific terms: 570
Evidence codes: IBA biological aspect of ancestor; IDA direct assay; IEA electronic annotation; IEP expression pattern; IMP mutant phenotype; ISO sequence orthology; ISS sequence or structural similarity

The process in which a relatively unspecialized cell acquires specialized features of an epithelial cell, any of the cells making up an epithelium.

Genes annotated directly (21):
- Gata6 (GATA binding protein 6): acts upstream of or within, ISO | involved in, IBA
- Cd63 (Cd63 molecule): involved in, IMP PMID:10488139
- Msi1 (musashi RNA-binding protein 1): involved in, IEP PMID:16360154
- Plec (plectin): involved in, IEP PMID:8686756; IEA
- Stx2 (syntaxin 2): involved in, IMP PMID:12464668
- Tgfb2 (transforming growth factor, beta 2): acts upstream of, ISS; ISO
- Muc1 (mucin 1, cell surface associated): involved in, IEP PMID:8967520
- Wt1 (WT1 transcription factor): involved in, ISS; ISO
- Upk2 (uroplakin 2): involved in, IBA; IEA; ISO
- Crhr1 (corticotropin releasing hormone receptor 1): involved in, IMP PMID:20551459; IEA
- Epha2 (Eph receptor A2): involved in, IEA
- Krt4 (keratin 4): involved in, ISS; ISO
- Tcf21 (transcription factor 21): acts upstream of or within, ISO | involved in, ISS
- Crhr2 (corticotropin releasing hormone receptor 2): involved in, IMP PMID:20551459; IEA
- Muc5ac (mucin 5AC, oligomeric mucus/gel-forming): involved in, IEP PMID:8967520
- Ezr (ezrin): involved in, IEP PMID:7640303
- Syt13 (synaptotagmin 13): involved in, IMP PMID:20840848
- Col4a1 (collagen type IV alpha 1 chain): involved in, IEP PMID:8635488
- St14 (ST14 transmembrane serine protease matriptase): involved in, IEA
- Krt14 (keratin 14): acts upstream of or within, ISO | involved in, IDA PMID:8950218
- Rpsa (ribosomal protein SA): involved in, IEP PMID:8076763

Genes annotated directly: involved in, IBA (20):
- Dlx3 (distal-less homeobox 3)
- Fat4 (FAT atypical cadherin 4)
- Krt12 (keratin 12)
- Krt13 (keratin 13)
- Krt15 (keratin 15)
- Krt17 (keratin 17)
- Krt19 (keratin 19)
- Krt20 (keratin 20)
- Krt24 (keratin 24)
- Krt25 (keratin 25)
- Krt26 (keratin 26)
- Krt27 (keratin 27)
- Krt28 (keratin 28)
- Krt31 (keratin 31)
- Krt33a (keratin 33A)
- Krt35 (keratin 35)
- Krt39 (keratin 39)
- Krt40 (keratin 40)
- Krt42 (keratin 42)
- Krt9 (keratin 9)

Genes annotated directly: involved in, IEA; ISO (12):
- Dnph1 (2'-deoxynucleoside 5'-phosphate N-hydrolase 1)
- Pcna (proliferating cell nuclear antigen)
- Cpt1a (carnitine palmitoyltransferase 1A)
- Pih1d1 (PIH1 domain containing 1)
- Cdhr2 (cadherin-related family member 2)
- Hnrnph3 (heterogeneous nuclear ribonucleoprotein H3)
- Ehf (ets homologous factor)
- Anxa7 (annexin A7)
- Tollip (toll interacting protein)
- Fn3k (fructosamine 3 kinase)
- Gstk1 (glutathione S-transferase kappa 1)
- Cdk1 (cyclin-dependent kinase 1)

Genes annotated directly: involved in, ISO (31):
- Acadvl (acyl-CoA dehydrogenase, very long chain)
- Akr1c1 (aldo-keto reductase family 1, member C1)
- Akr1c2 (aldo-keto reductase family 1, member C2)
- Aldoc (aldolase, fructose-bisphosphate C)
- Anxa4 (annexin A4)
- Bdh2 (3-hydroxybutyrate dehydrogenase 2)
- Casp6 (caspase 6)
- Cbr1 (carbonyl reductase 1)
- Cbr1l1 (carbonyl reductase 1 like 1)
- Cbr1l2 (carbonyl reductase 1 like 2)
- Ces1d (carboxylesterase 1D)
- Cnn3 (calponin 3)
- Ctsb (cathepsin B)
- Gsta1 (glutathione S-transferase alpha 1)
- Gsta2 (glutathione S-transferase alpha 2)
- Gsta5 (glutathione S-transferase alpha 5)
- Lgals3 (galectin 3)
- Nrbp1 (nuclear receptor binding protein 1)
- Pgk1 (phosphoglycerate kinase 1)
- Pter (phosphotriesterase related)
- Slc9a2 (solute carrier family 9 member A2)
- Sult1b1 (sulfotransferase family 1B member 1)
- Tagln (transgelin)
- Tagln2 (transgelin 2)
- Tpp1 (tripeptidyl peptidase 1)
- Tst (thiosulfate sulfurtransferase)
- Upk1a (uroplakin 1A)
- Upk1b (uroplakin 1B)
- Upk3a (uroplakin 3A)
- Vdac1 (voltage-dependent anion channel 1)
- Vil1 (villin 1)

Genes annotated directly: acts upstream of or within, ISO (24):
- Neurog3 (neurogenin 3)
- Pthlh (parathyroid hormone-like hormone)
- Cbfa2t2 (CBFA2/RUNX1 partner transcriptional co-repressor 2)
- Dlx6 (distal-less homeobox 6)
- Tgfb1i1 (transforming growth factor beta 1 induced transcript 1)
- Nr5a2 (nuclear receptor subfamily 5, group A, member 2)
- Bmp7 (bone morphogenetic protein 7)
- Krt10 (keratin 10)
- Barx1 (BARX homeobox 1)
- Pparg (peroxisome proliferator-activated receptor gamma)
- Irf6 (interferon regulatory factor 6)
- Fzd2 (frizzled class receptor 2)
- Fgfr2 (fibroblast growth factor receptor 2)
- Dlx5 (distal-less homeobox 5)
- Gdf7 (growth differentiation factor 7)
- Six1 (SIX homeobox 1)
- F11r (F11 receptor)
- Vegfa (vascular endothelial growth factor A)
- Jag2 (jagged canonical Notch ligand 2)
- Id3 (inhibitor of DNA binding 3)
- Tbx1 (T-box transcription factor 1)
- Fzd1 (frizzled class receptor 1)
- Fgf10 (fibroblast growth factor 10)
- Tp63 (tumor protein p63)

Identifier: GO:0030855
Parent terms: is a cell differentiation; part of epithelium development
Child terms with annotated genes: epithelial cell development (238); columnar/cuboidal epithelial cell differentiation (101); epidermal cell differentiation (182); polarized epithelial cell differentiation (23); leading edge cell differentiation (2); epithelial cell differentiation involved in kidney development (37); enteroendocrine cell differentiation (37); endothelial cell differentiation (94); Sertoli cell differentiation (36); granulosa cell differentiation (5); mesenchymal to epithelial transition (17); lung epithelial cell differentiation (31); mammary gland epithelial cell differentiation (18); epithelial cell differentiation involved in embryonic placenta development (3); epithelial cell differentiation involved in salivary gland development (2); epithelial cell differentiation involved in prostate gland development (15); hepatoblast differentiation (3); lens fiber cell differentiation (31); hepatocyte differentiation (17); epithelial cell fate commitment (16); corneal epithelial cell differentiation (1)
